# CTSD

Organism: Homo sapiens
Source: miEAA, miRTarBase mature

microRNAs (6):
- hsa-miR-335-5p
- hsa-miR-26b-5p
- hsa-miR-484
- hsa-miR-16-5p
- hsa-miR-503-5p
- hsa-miR-339-5p
